# growth hormone receptor signaling pathway (GO:0060396)

Organism: Gallus gallus
Source: miEAA, GO Annotations indirect mature

microRNAs (1):
- gga-miR-146b-3p
